microRNA set: Highly expressed in Mononuclear immune cell
Species: Mus musculus
Database: miEAA, Cellular miRNAome Highly expressed mature

microRNAs (15):
mmu-let-7i-5p, mmu-miR-21a-5p, mmu-miR-181a-5p, mmu-miR-148a-3p, mmu-miR-146b-5p, mmu-miR-142a-5p, mmu-miR-26a-5p, mmu-let-7f-5p, mmu-miR-92a-3p, mmu-miR-150-5p, mmu-let-7g-5p, mmu-miR-26b-5p, mmu-let-7c-5p, mmu-miR-191-5p, mmu-miR-486a-5p
